Structure: adult alary muscle cell
Species: Drosophila melanogaster
Database: Alliance of Genome Resources curated wild-type expression
Description: Muscle cell of a bilateral adult heart muscle that is involved in modulation of the flow of hemolymph into the cardiac tube, and support of the dorsal vessel during locomotion.
Identifier: FBbt:00003545
Synonyms: AlMsc
Parent terms: is a adult heart muscle cell

Genes expressed here (1):
- tup (tailup): (adult stage, in situ reporter) PMID:36546531; (adult stage, immunohistochemistry) PMID:36546531
